Organism: Xenopus tropicalis
Source: Alliance of Genome Resources disease annotations
Evidence codes: IEA electronic annotation

Associated genes (1):
- ccr2 (chemokine (C-C motif) receptor 2): implicated via orthology, IEA based on CCR5 (Hsa)

Disease: type 1 diabetes mellitus 22
A type 1 diabetes mellitus that has material basis in mutation of the CCR5 gene on chromosome 3p21.31.
Identifier: DOID:0110759
Synonyms: IDDM22; insulin-dependent diabetes mellitus 22; T1D22
Parent terms: is a type 1 diabetes mellitus
